Gene list: medial pallium (hippocampal allocortex)
Species: Mus musculus (genes given as human orthologs)
Database: Harmonizome dataset Allen Brain Atlas Adult Mouse Brain Tissue Gene Expression Profiles
Set type: tissue
Association: gene-tissue associations by differential expression of gene across tissues
Measurement: gene expression by in situ hybridization

High expression (227):
CAMKK1, PCGF6, ELK1, PSMC3, RPL22, TNRC6C, IL1R1, SLC9A2, QRICH1, GPR161, PPFIA2, SPINK8, IQGAP2, EHD3, ARL15, CTTN, GRIN2A, NMT1, MMD2, RLF, FIBCD1, CSTF2T, HEBP1, SIPA1L3, KCNJ6,
EPHA7, PCDH20, CRLF1, CLOCK, CHRD, SLC4A7, SLC26A4, ARHGAP39, MFAP3, RCHY1, TOMM34, PKP2, DHX33, CPOX, NR3C2, RAB3IP, AKT3, FYN, RAB8B, SPNS2, CDH9, STIM2, RBM22, CCBE1, ELFN2,
LCT, ARPC5, KLK8, DOCK4, ORAI2, SLC36A2, SH3GL1, CACNG8, FLAD1, TFIP11, KSR1, ARHGEF26, CLSTN2, NSMCE3, PORCN, TASOR, ROGDI, FAAH, GNG10, ABI1, MINDY3, SH3BP5, C2CD5, AK4, TNFRSF25,
CNKSR2, NRP1, ERN2, TDO2, NFIB, ABCE1, GABRB3, COX20, DSP, FOXG1, NR4A3, NEUROD6, MTMR1, TLE1, MAPK7, PRRC1, RIPOR1, KCTD4, RGS14, TGFB2, RAPGEF2, SERTM1, SLC39A6, CLVS2, ZDHHC23,
SSTR4, SEMA3E, MRPL11, EPHA4, PRKAG2, GALNT17, ABHD17C, UNC5A, MICAL2, TAOK1, GABRA5, BTBD9, HNRNPAB, SMAD3, ARHGEF25, SMOC2, ACTR3, PIP5K1B, GLIS3, KBTBD7, TIPE3, ZNF277, RPL7, GSE1, SLIT3,
IP6K1, FBXO34, DDHD2, WASF1, MRTFA, ZEB2, SLC44A5, SORBS1, KLF13, FOXK1, SKIC8, AGO1, CCDC85A, NAA35, ZBTB16, CBLB, COQ8A, PLEKHA2, NBEA, FAM220A, RRAS2, ZER1, SEPTIN9, AK5, HDAC1,
NSD3, PLPPR4, DARS1, HNRNPK, SHISA6, LRRN2, BRAF, DSCAML1, BRD9, ANXA11, GALNT18, PDE11A, CD8A, NGF, BORCS5, EIF3E, LPL, IPPK, MAS1, LGI1, CAMTA2, PYGO1, KPNA3, MPV17, KIF1C,
SNRNP40, RNF182, DIO3, ISLR2, KIFBP, GNAQ, PTPRG, RAPGEF5, CPSF6, CNIH2, CAMK1D, JPH1, ADCY9, ZNF706, ALOX12B, KCTD6, COG4, GABRA2, IPO11, PABPC1, SF3B3, DAPK1, CDC26, CDC42SE2, LRFN2,
SPATA2, FOXN2, ENTREP2, RAP2A, NFKBIZ, KCTD13, H2BC4, AP3B2, CERS6, CSNK1A1, ZRANB3, NCOR1, TELO2, CERS1, CDK14, MATN2, AMER3, TCP11L2, MYO5B, PLEKHG5, LATS2, DIMT1, PIP5K1A, MRPL53, CD40,
THPO, TAB2

Low expression (146):
- TAS2R41 (taste 2 receptor member 41)
- CCL1 (C-C motif chemokine ligand 1)
- PBK (PDZ binding kinase)
- SLC10A2 (solute carrier family 10 member 2)
- SLCO1B3 (solute carrier organic anion transporter family member 1B3)
- SPRYD7 (SPRY domain containing 7)
- MMP1 (matrix metallopeptidase 1)
- CD48 (CD48 molecule)
- RASA4 (RAS p21 protein activator 4)
- UTS2 (urotensin 2)
- PRPS1L1 (phosphoribosyl pyrophosphate synthetase 1 like 1)
- GABRR1 (gamma-aminobutyric acid type A receptor subunit rho1)
- ILDR1 (immunoglobulin like domain containing receptor 1)
- LOC101929327
- GPR153 (G protein-coupled receptor 153)
- KLHL25 (kelch like family member 25)
- BMX (BMX non-receptor tyrosine kinase)
- PLD1 (phospholipase D1)
- DYNLT5 (dynein light chain Tctex-type family member 5)
- CCNO (cyclin O)
- FRS3 (fibroblast growth factor receptor substrate 3)
- GIPC2 (GIPC PDZ domain containing family member 2)
- TPH1 (tryptophan hydroxylase 1)
- TCF21 (transcription factor 21)
- GRIA4 (glutamate ionotropic receptor AMPA type subunit 4)
- MAPK12 (mitogen-activated protein kinase 12)
- OGFOD3 (2-oxoglutarate and iron dependent oxygenase domain containing 3)
- CLDN7 (claudin 7)
- LY96 (lymphocyte antigen 96)
- ITPR3 (inositol 1,4,5-trisphosphate receptor type 3)
- MARVELD3 (MARVEL domain containing 3)
- EHF (ETS homologous factor)
- SCGB3A2 (secretoglobin family 3A member 2)
- GNAT2 (G protein subunit alpha transducin 2)
- MICAL3 (microtubule associated monooxygenase, calponin and LIM domain containing 3)
- GPR55 (G protein-coupled receptor 55)
- MMP20 (matrix metallopeptidase 20)
- GHRH (growth hormone releasing hormone)
- ZNF208 (zinc finger protein 208)
- FKBP6 (FKBP prolyl isomerase family member 6 (inactive))
- SESN3 (sestrin 3)
- RINL (Ras and Rab interactor like)
- WDFY4 (WDFY family member 4)
- RTL8B (retrotransposon Gag like 8B)
- MRGPRD (MAS related GPR family member D)
- CCR2 (C-C motif chemokine receptor 2)
- GALNT12 (polypeptide N-acetylgalactosaminyltransferase 12)
- TIGD4 (tigger transposable element derived 4)
- R3HDML (R3H domain containing like)
- IRAK3 (interleukin 1 receptor associated kinase 3)
- HCRTR2 (hypocretin receptor 2)
- ERICH1 (glutamate rich 1)
- ABCC12 (ATP binding cassette subfamily C member 12)
- UGT1A4 (UDP glucuronosyltransferase family 1 member A4)
- RORC (RAR related orphan receptor C)
- MYH7 (myosin heavy chain 7)
- ASB12 (ankyrin repeat and SOCS box containing 12)
- UPK3B (uroplakin 3B)
- ZNF516 (zinc finger protein 516)
- FERMT3 (FERM domain containing kindlin 3)
- GPR156 (G protein-coupled receptor 156)
- DNAI7 (dynein axonemal intermediate chain 7)
- KCNT1 (potassium sodium-activated channel subfamily T member 1)
- PDE6D (phosphodiesterase 6D)
- GLB1L (galactosidase beta 1 like)
- GSTCD (glutathione S-transferase C-terminal domain containing)
- LIPT1 (lipoyltransferase 1)
- SAMD3 (sterile alpha motif domain containing 3)
- SLC10A7 (solute carrier family 10 member 7)
- LRRC8A (leucine rich repeat containing 8 VRAC subunit A)
- AANAT (aralkylamine N-acetyltransferase)
- FBXO3 (F-box protein 3)
- LIPE (lipase E, hormone sensitive type)
- CDHR2 (cadherin related family member 2)
- EPO (erythropoietin)
- ELAPOR2 (endosome-lysosome associated apoptosis and autophagy regulator family member 2)
- IMMP2L (inner mitochondrial membrane peptidase subunit 2)
- APC2 (APC regulator of Wnt signaling pathway 2)
- MBD5 (methyl-CpG binding domain protein 5)
- ZBTB14 (zinc finger and BTB domain containing 14)
- SLC40A1 (solute carrier family 40 member 1)
- ARHGEF15 (Rho guanine nucleotide exchange factor 15)
- OR7C1 (olfactory receptor family 7 subfamily C member 1)
- HIP1R (huntingtin interacting protein 1 related)
- GRIP2 (glutamate receptor interacting protein 2)
- EPB41L3 (erythrocyte membrane protein band 4.1 like 3)
- PAIP2B (poly(A) binding protein interacting protein 2B)
- RASSF2 (Ras association domain family member 2)
- HOXC6 (homeobox C6)
- DENND2C (DENN domain containing 2C)
- MEFV (MEFV innate immunity regulator, pyrin)
- BCL2 (BCL2 apoptosis regulator)
- HHATL (hedgehog acyltransferase like)
- SLC8A3 (solute carrier family 8 member A3)
- SNX8 (sorting nexin 8)
- OAS2 (2'-5'-oligoadenylate synthetase 2)
- CACNA2D2 (calcium voltage-gated channel auxiliary subunit alpha2delta 2)
- TLR2 (toll like receptor 2)
- STIL (STIL centriolar assembly protein)
- KCNH2 (potassium voltage-gated channel subfamily H member 2)
- ZDHHC12 (zDHHC palmitoyltransferase 12)
- SLC5A12 (solute carrier family 5 member 12)
- POC1B (POC1 centriolar protein B)
- BLVRA (biliverdin reductase A)
- PACC1 (proton activated chloride channel 1)
- TBC1D4 (TBC1 domain family member 4)
- CRISP2 (cysteine rich secretory protein 2)
- ERICH6 (glutamate rich 6)
- MGST2 (microsomal glutathione S-transferase 2)
- KRT26 (keratin 26)
- DNLZ (DNL-type zinc finger)
- PPP1R3A (protein phosphatase 1 regulatory subunit 3A)
- HCAR2 (hydroxycarboxylic acid receptor 2)
- XPNPEP2 (X-prolyl aminopeptidase 2)
- VWA5B2 (von Willebrand factor A domain containing 5B2)
- TAS2R46 (taste 2 receptor member 46)
- ANKFN1 (ankyrin repeat and fibronectin type III domain containing 1)
- BHMT2 (betaine--homocysteine S-methyltransferase 2)
- LSM12 (LSM12 homolog)
- SCAPER (S-phase cyclin A associated protein in the ER)
- SLC12A3 (solute carrier family 12 member 3)
- COL16A1 (collagen type XVI alpha 1 chain)
- MAPK6 (mitogen-activated protein kinase 6)
- LPIN1 (lipin 1)
- NHERF2 (NHERF family PDZ scaffold protein 2)
- RND1 (Rho family GTPase 1)
- DNMBP (dynamin binding protein)
- CACNG4 (calcium voltage-gated channel auxiliary subunit gamma 4)
- OTX1 (orthodenticle homeobox 1)
- HMGB4 (high mobility group box 4)
- APLN (apelin)
- CTNNA3 (catenin alpha 3)
- SCRN1 (secernin 1)
- TRPM1 (transient receptor potential cation channel subfamily M member 1)
- NINJ2 (ninjurin 2)
- LOC81691
- UGT2B17 (UDP glucuronosyltransferase family 2 member B17)
- GTF2IRD1 (GTF2I repeat domain containing 1)
- CLDN12 (claudin 12)
- TUT4 (terminal uridylyl transferase 4)
- SLC22A16 (solute carrier family 22 member 16)
- PTGER2 (prostaglandin E receptor 2)
- PADI4 (peptidyl arginine deiminase 4)
- NPC1L1 (NPC1 like intracellular cholesterol transporter 1)
- PPP3R2 (protein phosphatase 3 regulatory subunit B, beta)
- TMEM41B (transmembrane protein 41B)
